oxidoreductase activity, acting on NAD(P)H as acceptor
Candida dubliniensis CD36, Gene Ontology annotations

Catalysis of an oxidation-reduction (redox) reaction in which NADH or NADPH acts as a hydrogen or electron donor and reduces NAD+ or NADP.

Identifier: GO:0016652
Parent terms: is a oxidoreductase activity, acting on NAD(P)H
Aspect: molecular function
Evidence codes: IEA electronic annotation

Genes annotated directly (1):
- CPR-C2 (aldo-keto reductase superfamily protein): enables, IEA
